Set: leukocyte
Organism: Homo sapiens
Source: Harmonizome dataset Phosphosite Textmining Biological Term Annotations
Set type: biological term
Association: protein-biological term associations by occurrence of biological term in abstracts of publications describing phosphosite on protein
Measurement: association by text-mining
Any of the blood cells that are colorless, lack hemoglobin, contain a nucleus, and include the lymphocytes, monocytes, neutrophils, eosinophils, and basophils. (BRENDA Tissue and Enzyme Source Ontology, BTO_0000751)

Genes (65):
- DAPK1 (death associated protein kinase 1)
- SRC (SRC proto-oncogene, non-receptor tyrosine kinase)
- FOXO3 (forkhead box O3)
- EGFR (epidermal growth factor receptor)
- VAV1 (vav guanine nucleotide exchange factor 1)
- TP53 (tumor protein p53)
- MDM2 (MDM2 proto-oncogene)
- RPS6 (ribosomal protein S6)
- PIK3AP1 (phosphoinositide-3-kinase adaptor protein 1)
- MSN (moesin)
- ITGB2 (integrin subunit beta 2)
- NCF1 (neutrophil cytosolic factor 1)
- FYB1 (FYN binding protein 1)
- STAT3 (signal transducer and activator of transcription 3)
- CD226 (CD226 molecule)
- MAPK3 (mitogen-activated protein kinase 3)
- FCGR2B (Fc gamma receptor IIb)
- PIAS1 (protein inhibitor of activated STAT 1)
- MAPK7 (mitogen-activated protein kinase 7)
- EZR (ezrin)
- PGAM1 (phosphoglycerate mutase 1)
- EP300 (EP300 lysine acetyltransferase)
- NCF4 (neutrophil cytosolic factor 4)
- CD300LB (CD300 molecule like family member b)
- CD247 (CD247 molecule)
- LCP2 (lymphocyte cytosolic protein 2)
- RELA (RELA proto-oncogene, NF-kB subunit)
- PTK2 (protein tyrosine kinase 2)
- LILRB2 (leukocyte immunoglobulin like receptor B2)
- ITGAM (integrin subunit alpha M)
- CD79A (CD79a molecule)
- PLCG2 (phospholipase C gamma 2)
- LAT (linker for activation of T cells)
- VIM (vimentin)
- PTK2B (protein tyrosine kinase 2 beta)
- CBL (Cbl proto-oncogene)
- GSK3A (glycogen synthase kinase 3 alpha)
- SYK (spleen associated tyrosine kinase)
- ICAM1 (intercellular adhesion molecule 1)
- AKT1 (AKT serine/threonine kinase 1)
- CCR2 (C-C motif chemokine receptor 2)
- RAPGEF2 (Rap guanine nucleotide exchange factor 2)
- MAPK14 (mitogen-activated protein kinase 14)
- HAVCR2 (hepatitis A virus cellular receptor 2)
- ITGB7 (integrin subunit beta 7)
- LCK (LCK proto-oncogene, Src family tyrosine kinase)
- ITGAL (integrin subunit alpha L)
- MYLK (myosin light chain kinase)
- BAD (BCL2 associated agonist of cell death)
- STAT5A (signal transducer and activator of transcription 5A)
- MYH9 (myosin heavy chain 9)
- GSK3B (glycogen synthase kinase 3 beta)
- ZAP70 (zeta chain of T cell receptor associated protein kinase 70)
- ITGB3 (integrin subunit beta 3)
- PLCG1 (phospholipase C gamma 1)
- MAP4K1 (mitogen-activated protein kinase kinase kinase kinase 1)
- FOXO1 (forkhead box O1)
- RRAS (RAS related)
- PECAM1 (platelet and endothelial cell adhesion molecule 1)
- RPS6KB1 (ribosomal protein S6 kinase B1)
- MAPK1 (mitogen-activated protein kinase 1)
- CD28 (CD28 molecule)
- TNIP1 (TNFAIP3 interacting protein 1)
- SELP (selectin P)
- CFL1 (cofilin 1)
